# mitotic spindle elongation

Organism: Dictyostelium discoideum
Source: Gene Ontology annotations
Aspect: biological process
Evidence codes: IMP mutant phenotype

The cell cycle process in which the distance is lengthened between poles of the mitotic spindle. Mitotic spindle elongation begins during mitotic prophase and ends during mitotic anaphase B.

Genes annotated directly (1):
- gskA (GSK family protein kinase): involved in, IMP PMID:23787121

Further genes annotated to more specific terms (2):
- DDB_G0280249 (hypothetical protein)
- DDB_G0284219 (hypothetical protein)

Identifier: GO:0000022
Synonyms: spindle elongation during mitosis
Parent terms: is a spindle elongation; is a mitotic cell cycle process; part of mitotic sister chromatid segregation; part of mitotic spindle organization
Child terms with annotated genes: mitotic spindle midzone assembly (2)
